Relations of Homo sapiens WAC in curated interaction databases, through Pathway Commons

WAC interacts with ACTC1 (BioGRID) [PMID 30890647]; AKAP9 (IntAct/BioGRID) [PMID 25416956]; APP (BioGRID) [PMID 21832049]; AR (IntAct/BioGRID) [PMID 33640491]; ARGLU1 (IntAct) [PMID 30698747]; AURKA (BioGRID) [PMID 30021153]; BACH1 (IntAct) [PMID 35914814]; CBR1 (IntAct/BioGRID) [PMID 26496610]; CBX3 (BioGRID) [PMID 34079125]; CCDC6 (BioGRID) [PMID 32296183]; CCNB1 (BioGRID) [PMID 30021153]; CDC37 (BioGRID) [PMID 32296183]; CDK1 (BioGRID) [PMID 30021153]; CDK8 (IntAct) [PMID 29568061]; CDKN2AIPNL (IntAct/BioGRID) [PMID 26496610]; CEP170P1 (IntAct/BioGRID) [PMID 26496610]; CRKL (BioGRID) [PMID 21988832]; CRTC1 (BioGRID) [PMID 35831314]; DHX8 (BioGRID) [PMID 34079125]; DYDC1 (IntAct/BioGRID) [PMID 25416956, 32296183]; EDEM1 (BioGRID) [PMID 32423001]; EWSR1 (BioGRID) [PMID 24999758]; GOLGB1 (IntAct/BioGRID) [PMID 30021884]; H4C1 (BioGRID) [PMID 30804502]; H4C11 (BioGRID) [PMID 30804502].
WAC interacts with H4C12 (BioGRID) [PMID 30804502]; H4C13 (BioGRID) [PMID 30804502]; H4C14 (BioGRID) [PMID 30804502]; H4C15 (BioGRID) [PMID 30804502]; H4C16 (BioGRID) [PMID 30804502]; H4C2 (BioGRID) [PMID 30804502]; H4C3 (BioGRID) [PMID 30804502]; H4C4 (BioGRID) [PMID 30804502]; H4C5 (BioGRID) [PMID 30804502]; H4C6 (BioGRID) [PMID 30804502]; H4C8 (BioGRID) [PMID 30804502]; H4C9 (BioGRID) [PMID 30804502]; HMG20B (BioGRID) [PMID 32296183]; HTRA1 (IntAct) [PMID 21622153]; HTT (IntAct) [PMID 17500595, 32814053]; KLC3 (IntAct/BioGRID) [PMID 25416956]; KRT15 (IntAct/BioGRID/HPRD) [PMID 16189514, 25416956, 31515488, 32296183]; KRT38 (BioGRID) [PMID 33961781]; LNX1 (BioGRID) [PMID 22087225]; MAML2 (BioGRID) [PMID 35831314]; MB21D2 (BioGRID) [PMID 35831314]; MOBP (BioGRID) [PMID 26871637]; MTUS2 (IntAct/BioGRID) [PMID 25416956, 31515488]; NAA40 (BioGRID) [PMID 33916271]; NCBP2 (BioGRID) [PMID 29395067].
WAC interacts with NDE1 (BioGRID) [PMID 24722188]; NFE2L2 (IntAct/BioGRID) [PMID 25416956, 31515488]; NLRP12 (IntAct) [PMID 32226298]; PCNA (IntAct) [PMID 26030842]; PKM (IntAct) [PMID 24606918]; PLK1 (BioGRID) [PMID 30021153]; POLR2A (BioGRID) [PMID 21329877]; QTRT2 (BioGRID) [PMID 22939629]; RBM12 (BioGRID) [PMID 35271311]; RHOBTB1 (BioGRID) [PMID 31871319]; RHOBTB2 (BioGRID) [PMID 31871319]; RNF20 (IntAct/BioGRID) [PMID 21329877, 27557628, 28514442, 33961781]; RNF4 (BioGRID) [PMID 29180619]; RNF40 (IntAct/BioGRID) [PMID 21329877, 28514442, 33961781, 35271311]; S100A2 (BioGRID) [PMID 33961781]; S100P (BioGRID) [PMID 33961781]; SIRT6 (BioGRID) [PMID 24169447]; SLAIN2 (IntAct/BioGRID) [PMID 26496610]; SNRNP40 (BioGRID) [PMID 37689310]; SUPT5H (BioGRID) [PMID 29395067]; SYTL5 (IntAct/BioGRID) [PMID 25416956]; TFIP11 (BioGRID) [PMID 32296183]; TLE3 (BioGRID) [PMID 37689310]; TLN1 (BioGRID) [PMID 26344197]; TNIP2 (BioGRID) [PMID 27609421].
WAC interacts with TNS2 (BioGRID) [PMID 32296183]; TP53 (BioGRID) [PMID 31152661, 32807901, 33868474]; TPM2 (IntAct/BioGRID) [PMID 28514442]; TRAF1 (IntAct/BioGRID) [PMID 25416956]; TRAF3IP1 (IntAct/BioGRID) [PMID 17043677, 31413325]; TRAF3IP3 (IntAct/BioGRID) [PMID 25416956]; TTC3 (IntAct) [PMID 35914814]; UBC (BioGRID) [PMID 34642328]; UBE2A (BioGRID) [PMID 25582440]; UBE2B (BioGRID) [PMID 25582440]; UBQLN4 (IntAct/BioGRID/HPRD) [PMID 16713569]; UNG (BioGRID) [PMID 35831314]; UNK (BioGRID) [PMID 25737280]; VCP (BioGRID) [PMID 21811234]; VCPIP1 (BioGRID) [PMID 21811234, 23500464]; VIRMA (BioGRID) [PMID 29395067]; XRCC6 (BioGRID) [PMID 30585729]; ZBTB38 (BioGRID) [PMID 29490077]; ZDHHC17 (IntAct/BioGRID) [PMID 24705354]; ZRANB1 (BioGRID) [PMID 35944360].